Organism: Xenopus tropicalis
Source: Alliance of Genome Resources disease annotations
Evidence codes: IEA electronic annotation

Associated genes (6):
- gdap1 (ganglioside induced differentiation associated protein 1): implicated via orthology, IEA based on GDAP1 (Hsa)
- trpv4l.2 (transient receptor potential cation channel, subfamily V, member 4 like, gene 2): implicated via orthology, IEA based on TRPV4 (Hsa)
- trpv4l (transient receptor potential cation channel, subfamily V, member 4 like, gene 1): implicated via orthology, IEA based on TRPV4 (Hsa)
- trpv4 (transient receptor potential cation channel, subfamily V, member 4): implicated via orthology, IEA based on TRPV4 (Hsa)
- LOC100494817 (transient receptor potential cation channel subfamily V member 4): implicated via orthology, IEA based on TRPV4 (Hsa)
- trpv4l.3 (transient receptor potential cation channel, subfamily V, member 4 like, gene 3): implicated via orthology, IEA based on TRPV4 (Hsa)

Disease: Charcot-Marie-Tooth disease axonal type 2C
A Charcot-Marie-Tooth disease type 2 that has material basis in heterozygous mutation in the TRPV4 gene on chromosome 12q24.
Identifier: DOID:0110182
Synonyms: autosomal cominant axonal Charcot-Marie-Tooth disease type 2C; autosomal dominant axonal Charcot-Marie-Tooth disease, type 2C; autosomal dominant Charcot-Marie-Tooth disease type 2C; Charcot-Marie-Tooth disease type 2C; Charcot-Marie-Tooth neuropathy, type 2C; CMT2C
Parent terms: is a Charcot-Marie-Tooth disease type 2; is a autosomal dominant disease
